microRNA: hsa-miR-1248
Species: Homo sapiens
Database: DIANA-TarBase v9

Targets supported by HITS-CLIP (17):
- RPL8 (ribosomal protein L8)
- CDC42BPA (CDC42 binding protein kinase alpha)
- OSBP (oxysterol binding protein)
- EHD3 (EH domain containing 3)
- EDIL3 (EGF like and discoidin domains 3)
- ESCO1 (establishment of sister chromatid cohesion N-acetyltransferase 1)
- RALBP1 (ralA binding protein 1)
- PDCD6IP (programmed cell death 6 interacting protein)
- MRPS15 (mitochondrial ribosomal protein S15)
- APBA1 (amyloid beta precursor protein binding family A member 1)
- VPS39 (VPS39 subunit of HOPS complex)
- BOD1L1 (biorientation of chromosomes in cell division 1 like 1)
- CSRNP3 (cysteine and serine rich nuclear protein 3)
- DOCK10 (dedicator of cytokinesis 10)
- CCT8 (chaperonin containing TCP1 subunit 8)
- FGF12 (fibroblast growth factor 12)
- MSH4 (mutS homolog 4)

Targets supported by Luciferase Reporter Assay, TRAP, Western Blot, qPCR (1):
MYC

Targets supported by PAR-CLIP (39):
TLR3, PEX13, PARD3, LOC112694756, OPN1SW, MAD1L1, MYO15A, DDX23, JAK2, PRKCB, RBM39, TDP1, AMDHD1, CREB3L2, RAPGEF4, ZNF773, AKNA, TRPM4, PPP1R26, ATP2C2, CIT, ADGRB1, HARS1, ACTA2, ARHGAP35,
ZNF385C, SNAP29, WDR49, NDUFV1, MGAT5B, SPTBN4, MRPL38, RAX2, MYH8, TTN, PGM2, LTK, SAT1, MYH7B

Targets supported by qCLASH (1):
- MRPL13 (mitochondrial ribosomal protein L13)
